Organism: Homo sapiens
Source: CellMarker 2.0
Tissue: Kidney
Condition: Recurrent renal cell carcinoma

Marker genes (2):
- CD2 (CD2 molecule): experiment (PMID 35121646)
- CD3D (CD3 delta subunit of T-cell receptor complex): experiment (PMID 35121646)

Cell type: T cell, Kidney, Recurrent renal cell carcinoma
Cell Ontology: CL:0000084
Papers: Single-cell transcriptomics reveals a low CD27 T cell infiltrating state mediated by fibroblasts in recurrent renal cell carcinoma +. Journal for immunotherapy of cancer 2022 (PMID 35121646)
